Phenotype: abnormal tricuspid valve morphology
Species: Mus musculus
Database: Mouse Genome Informatics, Mammalian Phenotype annotations of single-gene genotypes
Description: any structural anomaly of the valve that is located between the right atrium and the right ventricle of the heart, and contains three cusps, the anterior cusp (infundibular cusp), the posterior cusp (marginal cusp), and the septal cusp (medial cusp), attached to the outer fibrous ring (annulus)
Identifier: MP:0002624
Synonyms: abnormal right atrioventricular valve morphology; abnormal right AV valve morphology; abnormal tricuspid valvar morphology
Parent terms: is a abnormal atrioventricular valve morphology
Child terms with annotated genes: tricuspid valve atresia (9); tricuspid valve stenosis (2); Ebstein's malformation of tricuspid valve (1); abnormal tricuspid valve annulus morphology (1); abnormal tricuspid valve cusp morphology (4); enlarged tricuspid valve (2); patent tricuspid valve (1); thick tricuspid valve (5); abnormal tricuspid valve development (2); small tricuspid valve (4)

Genes whose perturbation gives this phenotype (12):
- Hey2 (hairy/enhancer-of-split related with YRPW motif 2): Hey2<tm1Kkb>/Hey2<tm1Kkb> PMID:15297376; Hey2<tm1Mtc>/Hey2<tm1Mtc> PMID:16242143
- Adam19 (ADAM metallopeptidase domain 19): Adam19<Gt(Betageo)1Bbl>/Adam19<Gt(Betageo)1Bbl> PMID:15936750; Adam19<tm1Asf>/Adam19<tm1Asf> PMID:14975714
- Idua (iduronidase, alpha-L): Idua<tm1Efn>/Idua<tm1Efn> PMID:15979918
- Megf8 (multiple EGF-like-domains 8): Megf8<tm1.1Ddg>/Megf8<tm1.1Ddg> PMID:24052814; Megf8<Gt(G037A09)Wrst>/Megf8<Gt(G037A09)Wrst> PMID:24052814
- Ntrk3 (neurotrophic tyrosine kinase, receptor, type 3): Ntrk3<tm1Par>/Ntrk3<tm1Par> PMID:9405689
- Rxra (retinoid X receptor alpha): Rxra<tm1Rev>/Rxra<tm1Rev> PMID:8823298; Rxra<tm1Rev>/Rxra<+> PMID:8823298
- Ift140 (intraflagellar transport 140): Ift140<cauli>/Ift140<cauli> PMID:24009529
- Cybb (cytochrome b-245, beta polypeptide): Cybb<tm1Din>/? PMID:32655758
- Nkx2-5 (NK2 homeobox 5): Nkx2-5<tm1.1Hkas>/Nkx2-5<+> PMID:25028484; Nkx2-5<tm1.1Krc>/Nkx2-5<+> PMID:25028484
- b2b999Clo: b2b999Clo/b2b999Clo
- Adam17 (a disintegrin and metallopeptidase domain 17): Adam17<tm1.1Bbl>/Adam17<tm1.1Bbl> PMID:17709479
- Pdlim7 (PDZ and LIM domain 7): Pdlim7<Gt(OST445990)Lex>/Pdlim7<Gt(OST445990)Lex> PMID:24278323

Further genes annotated to more specific terms (19):
Galnt1, Psme4, Igf2r, Lefty1, b2b520Clo, Tgfb2, Cc2d2a, b2b1639Clo, b2b913Clo, Nfatc1, Zfpm2, Pax3, Col18a1, Smad6, b2b1519Clo, Hbegf, Mmp21, Cntrl, Lefty2
